Set: Ichthyosis and male hypogonadism
Species: Homo sapiens
Database: Enrichr library Rare Diseases AutoRIF ARCHS4 Predictions
Set type: genes associated with a disease
Resource: https://amp.pharm.mssm.edu/geneshot/

Genes (200):
AASS, ABHD12B, ABRACL, AC000095.12, ACAA2, ADAMTS19, AK4, ALDH3B2, ANKRD18CP, AP1M2, APELA, B3GNT7, BAG4, BCAT1, BCCIP, BTBD7P1, C13orf42, C6orf132, CCDC150, CCNC, CDC123, CECR2, CLDN6, CLN8, CNMD,
CNPY2, COMMD4, CRIPTO, CRIPTO3, CTD-2311M21.2, CTSV, CYB5A, CYP2S1, DCAF13, DCPH1, DENND2C, DNAJC15, DNMT3A, DNMT3B, DPPA4, EIF1AX, EIF2S3, EIF4E, EPHA1, EPHX3, ERVMER34-1, ESRP1, EXOSC3, FAM124A, FAM153B,
FKBP3, FLVCR1, FSHR, FZD7, GDPGP1, GGCT, GINS4, GJA1, GLB1L3, GLDC, GMNN, GOLGA6L3P, GPC4, GRTP1, GTF2A2, GTF3C6, GULP1, GYG2, HELLS, HHLA1, HMGB1, HMGB3, HNRNPA1P54, HNRNPA2B1, HNRNPA3P6,
HOMER2P1, HSD17B4, HYCC1, IDH1, INHBB, JARID2, KNOP1, KRTCAP3, L1TD1, LAPTM4B, LARGE2, LARP7, LARS1, LIN28A, LIN28B, LIPH, LRAT, LRRK1, LRRN1, LSM3, MARVELD2, MARVELD3, MEIOC, METTL5, MGST1,
MIS18A, MIX23, MMACHC, MRPL14, MRPL22, MRPS17, MRPS23, MSH2, MTA3, MTHFS, NAE1, NANOG, NASP, NDUFAB1, NKX1-2, NLN, NPM1, NR6A1, NUDCD2, NUDT15, OSTC, P2RX2, PARD6B, PCDHB1, PDCD6IPP2,
PDGFA, PDHA1, PDHB, PHC1, PIP, PNPT1, PODXL, POLR3G, POLR3K, POMP, POU5F1, PRDM14, PRDX1, PRDX4, PSMA2, PSMA3, PXMP4, QPRT, RAD51, RBPMS2, RFC4, RP11-240B13.2, RP11-38O23.4, RP11-93O17.2, RPL39L,
RPSAP48, RRP15, RSKR, SALL4, SCLY, SEMA6A, SENP2, SEPHS1, SET, SKIL, SLC16A1, SLC2A3, SLC47A1, SLC7A3, SLIRP, SNRPD1, SNRPD3, SNRPF, SRRM1, SSB, SSBP1, TCF7L1, TDRP, TERF1, TFAM,
TIMCC, TIMM13, TMEM97, TMTC3, TOMM5, TRIM71, TRIML2, TSLIG1, UBXN8, UGP2, USP44, VASH2, VCX, VCX3A, VCX3B, VRTN, WDR43, XRCC2, ZBTB8B, ZFP42, ZNF100, ZNF121, ZNF826P, ZNF90, ZSCAN10
